Relations of Homo sapiens ECH1 in curated interaction databases, through Pathway Commons

ECH1 interacts with A2ML1 (IntAct) [PMID 29426014]; AARS2 (BioGRID) [PMID 34079125]; ABHD11 (BioGRID) [PMID 27499296]; ACACA (BioGRID) [PMID 24981860]; ACAD9 (BioGRID) [PMID 32877691]; ACOT7 (BioGRID) [PMID 35008187]; ACP6 (BioGRID) [PMID 27499296]; ACTC1 (BioGRID) [PMID 30890647]; ADCK1 (BioGRID) [PMID 27499296]; AFG1L (BioGRID) [PMID 27499296]; AGO3 (IntAct) [PMID 29426014]; AGPS (BioGRID) [PMID 34079125]; AGR2 (BioGRID) [PMID 30575818]; AIFM1 (IntAct/BioGRID) [PMID 29568061]; AIMP2 (IntAct) [PMID 29426014]; ALDH1B1 (BioGRID) [PMID 31536960]; ANLN (BioGRID) [PMID 31586073]; APMAP (BioGRID) [PMID 24981860]; APOBEC3F (IntAct) [PMID 29426014]; APOOL (BioGRID) [PMID 27499296]; APP (BioGRID) [PMID 21832049]; ARFIP1 (BioGRID) [PMID 26344197]; ARID1A (IntAct) [PMID 29426014]; ARID1B (IntAct) [PMID 29426014]; ATIC (BioGRID) [PMID 31536960].
ECH1 interacts with ATP5F1A (BioGRID) [PMID 27499296]; ATP5MK (IntAct) [PMID 29426014]; AUH (BioGRID) [PMID 32877691]; AURKAIP1 (IntAct/BioGRID) [PMID 29568061]; AZGP1 (IntAct) [PMID 29426014]; BCL6 (BioGRID) [PMID 35008187]; BCR (IntAct/BioGRID) [PMID 32707033]; BET1 (IntAct/BioGRID) [PMID 29568061]; BOLA1 (BioGRID) [PMID 27499296]; BOLA3 (BioGRID) [PMID 27499296]; C15orf48 (BioGRID) [PMID 27499296]; C1QBP (BioGRID) [PMID 32877691]; C1orf35 (IntAct) [PMID 29426014]; CAPNS1 (BioGRID) [PMID 31536960]; CAT (IntAct/BioGRID) [PMID 29568061]; CBX1 (BioGRID) [PMID 35271311]; CC2D2A (IntAct/BioGRID) [PMID 26638075]; CCNF (BioGRID) [PMID 33729478]; CDIPT (IntAct) [PMID 29426014]; CDK7 (IntAct/BioGRID) [PMID 29568061]; CEP120 (IntAct/BioGRID) [PMID 26638075]; CEP128 (IntAct/BioGRID) [PMID 26638075]; CEP135 (IntAct/BioGRID) [PMID 26638075]; CEP152 (IntAct/BioGRID) [PMID 26638075]; CEP164 (IntAct/BioGRID) [PMID 26638075].
ECH1 interacts with CEP290 (IntAct/BioGRID) [PMID 26638075]; CHCHD10 (BioGRID) [PMID 27499296]; CHCHD2 (BioGRID) [PMID 27499296]; CHGB (IntAct) [PMID 29426014]; CHMP4C (BioGRID) [PMID 31586073]; CISD3 (BioGRID) [PMID 27499296]; CLPP (BioGRID) [PMID 32628020]; CMBL (IntAct) [PMID 29426014]; CNTROB (IntAct/BioGRID) [PMID 26638075]; COQ10A (BioGRID) [PMID 27499296]; COQ10B (BioGRID) [PMID 27499296]; COQ2 (BioGRID) [PMID 27499296]; COQ3 (BioGRID) [PMID 27499296]; COQ4 (BioGRID) [PMID 27499296]; COQ6 (BioGRID) [PMID 27499296]; COQ7 (BioGRID) [PMID 27499296]; COQ8A (BioGRID) [PMID 27499296]; COQ9 (BioGRID) [PMID 27499296]; COX14 (IntAct/BioGRID) [PMID 29568061]; COX8A (BioGRID) [PMID 34079125]; CPNE2 (IntAct) [PMID 29426014]; CS (BioGRID) [PMID 34079125]; CSNK1A1 (IntAct) [PMID 29426014]; CSTF2 (IntAct/BioGRID/HPRD) [PMID 16169070]; CUL3 (BioGRID) [PMID 35563538].
ECH1 interacts with DBT (BioGRID) [PMID 33961781]; DHRS4 (BioGRID) [PMID 27499296]; DIABLO (BioGRID) [PMID 31536960]; DNAJA3 (BioGRID) [PMID 33957083]; DNAJB11 (BioGRID) [PMID 22939629, 33957083]; DNAJB12 (IntAct) [PMID 29426014]; DNAJC22 (BioGRID) [PMID 33957083]; DNAJC4 (BioGRID) [PMID 33957083]; DNAJC5G (BioGRID) [PMID 33957083]; DPF3 (IntAct) [PMID 29426014]; DUSP22 (IntAct/BioGRID) [PMID 28330616]; DYNLT1 (BioGRID) [PMID 28718761]; ECI2 (IntAct/BioGRID) [PMID 26186194, 26344197, 27499296, 28514442, 29426014, 33961781]; EEF1D (BioGRID) [PMID 21988832]; EEF1G (BIND/IntAct/BioGRID/HPRD) [PMID 15383276, 16169070]; EFTUD2 (BioGRID) [PMID 28515276]; EIF2B3 (IntAct/BioGRID) [PMID 26186194, 28514442, 33961781]; ELAVL2 (IntAct) [PMID 29426014]; ELF1 (IntAct/BioGRID) [PMID 35140242]; ERH (IntAct) [PMID 29426014]; ERLIN2 (IntAct) [PMID 29426014]; ETFRF1 (BioGRID) [PMID 27499296]; ETV4 (IntAct/BioGRID) [PMID 35140242]; ETV5 (IntAct/BioGRID) [PMID 35140242]; ETV6 (IntAct/BioGRID) [PMID 35140242].
ECH1 interacts with FAM136A (BioGRID) [PMID 27499296]; FAM9B (IntAct/BioGRID) [PMID 25416956]; FANCI (IntAct) [PMID 29426014]; FAR1 (IntAct) [PMID 29426014]; FGD5 (BioGRID) [PMID 33762435]; FHIP2B (IntAct) [PMID 34882091]; FHL2 (IntAct/BioGRID) [PMID 26186194, 28514442, 33961781]; FTL (IntAct) [PMID 29426014]; FXR1 (IntAct/BioGRID) [PMID 21653829]; FXR2 (IntAct/BioGRID) [PMID 21653829]; GABARAPL1 (IntAct) [PMID 20562859]; GALC (IntAct) [PMID 29426014]; GATA4 (IntAct/BioGRID) [PMID 35140242]; GATD3 (BioGRID) [PMID 27499296, 32877691]; GCN1 (IntAct) [PMID 29426014]; GM2A (IntAct) [PMID 29426014]; GOLGA2 (IntAct/BioGRID) [PMID 29568061]; GPAM (BioGRID) [PMID 27499296]; GSTO1 (BioGRID) [PMID 26344197]; HDAC5 (BioGRID) [PMID 21081666]; HDHD5 (BioGRID) [PMID 27499296]; HERC2 (BioGRID) [PMID 33961781]; HEXA (BioGRID) [PMID 31536960]; HK1 (IntAct/BioGRID) [PMID 29568061]; HLA-C (IntAct) [PMID 29426014].
ECH1 interacts with HNRNPL (BioGRID) [PMID 28611215]; HNRNPUL1 (BioGRID) [PMID 22939629]; HOGA1 (BioGRID) [PMID 27499296]; HSCB (BioGRID) [PMID 33957083]; HTT (BIND/IntAct/BioGRID) [PMID 15383276]; HUWE1 (BioGRID) [PMID 25147182]; IQCB1 (IntAct/BioGRID) [PMID 21565611]; IQGAP1 (IntAct/BioGRID) [PMID 26186194, 28514442, 29426014]; ITCH (IntAct) [PMID 29426014]; ITSN1 (IntAct/BioGRID) [PMID 32203420]; JUN (IntAct) [PMID 25609649]; JUP (IntAct) [PMID 29426014]; KDM2A (IntAct) [PMID 29426014]; KIAA0753 (IntAct/BioGRID) [PMID 26638075]; KIAA1217 (IntAct) [PMID 29426014]; KLF10 (IntAct/BioGRID) [PMID 35140242]; KLF9 (IntAct/BioGRID) [PMID 35140242]; KRT17 (IntAct) [PMID 29426014]; KRT19 (IntAct) [PMID 29426014]; KRT79 (IntAct) [PMID 29426014]; LACTB (BioGRID) [PMID 27499296]; LHX8 (IntAct/BioGRID) [PMID 35140242]; LTN1 (IntAct) [PMID 29426014]; LYRM2 (BioGRID) [PMID 27499296]; LYRM4 (BioGRID) [PMID 27499296].
ECH1 interacts with MAP1B (IntAct) [PMID 29426014]; MAPK6 (IntAct/BioGRID) [PMID 26972000, 29426014, 32707033]; MAPT (IntAct/BioGRID) [PMID 35063084, 36634849]; MCC (IntAct) [PMID 17353931]; MCCC1 (IntAct/BioGRID) [PMID 26186194, 28514442, 33961781]; MCCC2 (IntAct/BioGRID) [PMID 26186194, 27499296, 28514442, 33961781]; MCRIP1 (IntAct) [PMID 29426014]; MDH2 (BioGRID) [PMID 32877691]; MEA1 (IntAct) [PMID 29426014]; MED20 (IntAct/BioGRID) [PMID 25281560]; MGST3 (IntAct) [PMID 29568061]; MIB1 (BioGRID) [PMID 31462741]; MIX23 (BioGRID) [PMID 27499296]; MKS1 (IntAct/BioGRID) [PMID 26638075]; MLLT11 (IntAct) [PMID 29426014]; MRM1 (BioGRID) [PMID 29568061]; MRPL15 (IntAct) [PMID 29426014]; MRPL24 (IntAct) [PMID 29426014]; MRPL44 (IntAct) [PMID 29426014]; MRPL58 (IntAct/BioGRID) [PMID 20186120]; MTRES1 (BioGRID) [PMID 27499296, 32877691]; MYC (BioGRID) [PMID 29467282]; MYH14 (IntAct/BioGRID) [PMID 26496610]; MYLK (IntAct/BioGRID) [PMID 32707033]; NAA40 (BioGRID) [PMID 33916271].
ECH1 interacts with NCBP3 (IntAct) [PMID 26382858]; NDN (IntAct/BioGRID) [PMID 32529326]; NDUFA4 (BioGRID) [PMID 27499296]; NDUFAF4 (BioGRID) [PMID 27499296]; NDUFAF5 (BioGRID) [PMID 27499296]; NDUFAF8 (BioGRID) [PMID 27499296]; NDUFS3 (BioGRID) [PMID 27499296]; NEK9 (IntAct) [PMID 29426014]; NEURL4 (IntAct/BioGRID) [PMID 29426014, 33961781]; NIN (IntAct/BioGRID) [PMID 26638075]; NIT1 (BioGRID) [PMID 27499296]; NKAP (IntAct) [PMID 29426014]; NME4 (BioGRID) [PMID 27499296]; NR2C2 (BioGRID) [PMID 30463901]; NTRK1 (BioGRID) [PMID 25921289]; OCIAD1 (BioGRID) [PMID 27499296]; OPA1 (BioGRID) [PMID 22939629]; OPA3 (BioGRID) [PMID 27499296]; OXCT2 (BioGRID) [PMID 27499296]; PABPC4 (BioGRID) [PMID 26344197]; PAF1 (IntAct/BioGRID) [PMID 24981860]; PAFAH1B3 (IntAct/BioGRID/HPRD) [PMID 16169070]; PCNA (IntAct) [PMID 26030842]; PCSK6 (IntAct) [PMID 29426014]; PDHA1 (BioGRID) [PMID 34079125].
ECH1 interacts with PDK1 (IntAct/BioGRID) [PMID 29568061]; PEX5 (BioGRID) [PMID 20178365, 21988832, 22002062, 30378028]; PGM2 (BioGRID) [PMID 35831314]; PHYHIPL (BioGRID) [PMID 27499296]; PIH1D1 (BioGRID) [PMID 28515276]; PLGRKT (IntAct/BioGRID) [PMID 29568061]; PMPCB (BioGRID) [PMID 32877691]; PON2 (IntAct) [PMID 29426014]; PPP1CA (IntAct) [PMID 29426014]; PPP1CB (IntAct) [PMID 29426014]; PPP2R2B (IntAct) [PMID 19156129]; PPP6R3 (BioGRID) [PMID 24255178]; PRELID3B (BioGRID) [PMID 27499296]; PRKCE (IntAct/BioGRID) [PMID 31980649]; PRSS35 (BioGRID) [PMID 27499296]; PSMA1 (IntAct/BioGRID) [PMID 29568061]; PTGR3 (BioGRID) [PMID 26186194]; PTPMT1 (BioGRID) [PMID 27499296]; RAB11A (IntAct/BioGRID) [PMID 29568061]; RAB9A (IntAct/BioGRID) [PMID 29568061]; RAD23A (BioGRID) [PMID 31536960]; RAF1 (BioGRID) [PMID 36244648]; RBM39 (BioGRID) [PMID 28302793]; RCC1L (BioGRID) [PMID 27499296]; RHOG (BioGRID) [PMID 31871319].
ECH1 interacts with RPGRIP1L (IntAct/BioGRID) [PMID 26638075]; RPS6 (IntAct/BioGRID) [PMID 29568061]; RPS6KB2 (IntAct/BioGRID) [PMID 32707033]; S100A14 (IntAct) [PMID 29426014]; SCO1 (IntAct/BioGRID) [PMID 29568061]; SCYL2 (IntAct/BioGRID) [PMID 32707033]; SDHAF3 (BioGRID) [PMID 27499296]; SDHAF4 (BioGRID) [PMID 27499296]; SEC24A (IntAct) [PMID 29426014]; SEPHS1 (BioGRID) [PMID 26344197]; SERPINB9 (IntAct/BioGRID/HPRD) [PMID 16169070]; SFXN1 (IntAct/BioGRID) [PMID 29568061]; SGK1 (IntAct/BioGRID) [PMID 32707033]; SGO1 (IntAct/BioGRID) [PMID 26496610]; SH3GL3 (IntAct/BioGRID) [PMID 31980649]; SIRT4 (IntAct) [PMID 25525879]; SLC25A12 (IntAct) [PMID 29426014]; SMARCA2 (IntAct) [PMID 29426014]; SMARCD1 (IntAct) [PMID 29426014]; SMARCD2 (IntAct) [PMID 29426014]; SNAI1 (BioGRID) [PMID 29331416]; SNX9 (IntAct) [PMID 29426014]; SOX4 (IntAct/BioGRID) [PMID 35140242]; SPATA20 (BioGRID) [PMID 27499296]; SPICE1 (IntAct/BioGRID) [PMID 26638075].
ECH1 interacts with SPRYD4 (BioGRID) [PMID 27499296]; SPTAN1 (IntAct) [PMID 29426014]; SPTBN1 (IntAct) [PMID 29426014]; SSX2IP (IntAct/BioGRID) [PMID 26638075]; STAT3 (IntAct/BioGRID) [PMID 21988832]; STAT4 (IntAct/BioGRID) [PMID 35140242]; SUGCT (BioGRID) [PMID 27499296]; TAF1 (BIND) [PMID 12808131]; TAMM41 (BioGRID) [PMID 27499296]; TFG (IntAct) [PMID 29426014]; TIMP1 (IntAct/BioGRID/HPRD) [PMID 16169070]; TLR10 (HPRD) [PMID 16482509]; TMEM237 (IntAct/BioGRID) [PMID 26638075]; TNRC6C (IntAct) [PMID 29426014]; TOMM20 (IntAct/BioGRID) [PMID 29568061]; TOMM22 (IntAct/BioGRID) [PMID 29568061]; TRAF1 (IntAct/BioGRID) [PMID 25416956, 25996949, 31515488]; TRAF3 (IntAct/BioGRID) [PMID 26186194, 28514442, 33961781]; TRAP1 (BioGRID) [PMID 34079125]; TRIM26 (BioGRID) [PMID 33869196]; TRIM37 (BioGRID) [PMID 33194618]; TRIM67 (BioGRID) [PMID 36215168]; TRMT61B (IntAct/BioGRID) [PMID 29568061]; TRUB2 (BioGRID) [PMID 27499296]; TSFM (BioGRID) [PMID 32877691].
ECH1 interacts with TUBA1C (IntAct) [PMID 29426014]; TXNDC5 (IntAct) [PMID 29426014]; UBE3A (IntAct/BioGRID) [PMID 22645313, 29426014]; UNC13B (IntAct) [PMID 29426014]; USP37 (BioGRID) [PMID 26299517]; USP9X (IntAct) [PMID 29426014]; VCP (IntAct) [PMID 29426014]; VDAC2 (IntAct) [PMID 29426014]; VIRMA (BioGRID) [PMID 29507755]; XPNPEP3 (BioGRID) [PMID 27499296]; XPOT (IntAct) [PMID 29426014]; YWHAE (BioGRID) [PMID 31536960]; YWHAG (BioGRID) [PMID 31536960]; ZC3H7A (BioGRID) [PMID 30995489]; ZDHHC5 (IntAct) [PMID 31402609]; ZRANB1 (BioGRID) [PMID 35944360].